Organism: Mus musculus
Source: Gene Ontology annotations
Aspect: cellular component
Evidence codes: IEA electronic annotation

Genes annotated directly (3):
- Psme1: part of, IEA
- Psme2: part of, IEA
- Psme3: part of, IEA

GO term: proteasome activator complex
A multisubunit complex that activates the hydrolysis of small nonubiquitinated peptides by binding to the proteasome core complex.
Identifier: GO:0008537
Parent terms: is a protein-containing complex; part of proteasome accessory complex
